Gene set: Oxidative Phosphorylation Deficiencies
Species: Homo sapiens
Database: Enrichr library DisGeNET
Set type: genes associated with a disease
Resource: https://www.disgenet.org

Genes (12):
- AIFM1 (apoptosis inducing factor mitochondria associated 1)
- FOXRED1 (FAD dependent oxidoreductase domain containing 1)
- GFM1 (G elongation factor mitochondrial 1)
- MGME1 (mitochondrial genome maintenance exonuclease 1)
- MPV17 (mitochondrial inner membrane protein MPV17)
- NDUFA1 (NADH:ubiquinone oxidoreductase subunit A1)
- NOL3 (nucleolar protein 3)
- NOS2 (nitric oxide synthase 2)
- NUBPL (NUBP iron-sulfur cluster assembly factor, mitochondrial)
- POLG (DNA polymerase gamma, catalytic subunit)
- SCO1 (synthesis of cytochrome C oxidase 1)
- SOD2 (superoxide dismutase 2)
